Gene group: Transmembrane protein 14 family (TMEM14)
Species: Homo sapiens
Database: HGNC gene groups
Description: References: PMID:35901096.
Identifier: HGNC group 2219

Members (5):
- TMEM14C (transmembrane protein 14C)
- TMEM14B (transmembrane protein 14B)
- TMEM14EP (transmembrane protein 14E, pseudogene)
- TMEM14A (transmembrane protein 14A)
- TMEM14DP (transmembrane protein 14D, pseudogene)
